GO term: negative regulation of smooth muscle cell migration
Species: Bos taurus
Database: Gene Ontology annotations
Description: Any process that stops, prevents, or reduces the frequency, rate or extent of smooth muscle cell migration.
Identifier: GO:0014912
Parent terms: is a regulation of smooth muscle cell migration; is a negative regulation of cell migration
Regulates: negatively regulates smooth muscle cell migration
Child terms with annotated genes: negative regulation of smooth muscle cell chemotaxis (1); negative regulation of vascular associated smooth muscle cell migration (3)
Aspect: biological process
Evidence codes: IEA electronic annotation

Genes annotated directly (3):
- IGFBP5 (insulin like growth factor binding protein 5): involved in, IEA
- IGFBP3 (insulin like growth factor binding protein 3): involved in, IEA
- NDRG4 (NDRG family member 4): involved in, IEA

Further genes annotated to more specific terms (4):
MYOCD, ADIPOQ, CORO1B, A0AAF6ZA83
